Organism: Caenorhabditis elegans
Source: Alliance of Genome Resources disease annotations
Evidence codes: IEA electronic annotation

Associated genes (73):
- pgp-12 (P-GlycoProtein related): implicated via orthology, IEA based on Abcb1b (Rno)
- npr-6 (G-protein coupled receptors family 1 profile domain-containing protein): marker via orthology, IEA based on NPY2R (Hsa)
- gln-6 (glutamine synthetase): implicated via orthology, IEA based on Glul (Mmu), Glul (Rno) | marker via orthology, IEA based on GLUL (Hsa)
- act-1 (Actin-1): marker via orthology, IEA based on Actb (Rno)
- zyg-8 (Serine/threonine-protein kinase zyg-8): marker via orthology, IEA based on DCX (Hsa)
- wrt-1 (Warthog protein 1 N-product): marker via orthology, IEA based on SHH (Hsa)
- adk-1 (Adenosine kinase): marker via orthology, IEA based on ADK (Hsa), Adk (Rno)
- par-5 (14-3-3 domain-containing protein;14-3-3-like protein 1): marker via orthology, IEA based on YWHAQ (Hsa), YWHAZ (Hsa)
- pgp-14 (P-glycoprotein 14): implicated via orthology, IEA based on Abcb1b (Rno)
- npr-12 (G-protein coupled receptors family 1 profile domain-containing protein): marker via orthology, IEA based on NPY1R (Hsa)
- gex-2 (Cytoplasmic FMR1-interacting protein homolog): marker via orthology, IEA based on CYFIP1 (Hsa), Cyfip1 (Rno)
- unc-2 (Voltage-dependent calcium channel type A subunit alpha-1): marker via orthology, IEA based on Cacna1a (Rno)
- add-2 (Adducin-related protein 2;Class II aldolase/adducin N-terminal domain-containing protein): marker via orthology, IEA based on Add1 (Rno)
- gln-5 (glutamine synthetase): implicated via orthology, IEA based on Glul (Mmu), Glul (Rno) | marker via orthology, IEA based on GLUL (Hsa)
- cdc-42 (Cell division control protein 42 homolog): marker via orthology, IEA based on Cdc42 (Rno)
- hda-1 (Histone deacetylase 1): marker via orthology, IEA based on HDAC2 (Hsa)
- act-2 (Actin-2): marker via orthology, IEA based on Actb (Rno)
- ced-3 (Cell death protein 3 subunit p17): marker via orthology, IEA based on CASP2 (Hsa)
- grd-2 (Ground-like domain-containing protein): marker via orthology, IEA based on Shh (Rno)
- grd-1 (Ground-like domain-containing protein): marker via orthology, IEA based on Shh (Rno)
- src-1 (Tyrosine protein-kinase src-1): marker via orthology, IEA based on Fyn (Rno)
- npr-11 (Putative neuropeptide Y receptor 11): marker via orthology, IEA based on NPY1R (Hsa)
- grd-11 (GRounDhog (hedgehog-like family)): marker via orthology, IEA based on Shh (Rno)
- daf-16 (Forkhead box protein O): marker via orthology, IEA based on FOXO3 (Hsa)
- let-754 (Adenylate kinase): marker via orthology, IEA based on Ak2 (Rno)
- gln-3 (Glutamine synthetase;glutamine synthetase): implicated via orthology, IEA based on Glul (Mmu), Glul (Rno) | marker via orthology, IEA based on GLUL (Hsa)
- shk-1 (Potassium voltage-gated channel protein shk-1): implicated via orthology, IEA based on Kcna1 (Mmu)
- vdac-1 (putative voltage-dependent anion-selective channel): marker via orthology, IEA based on Vdac2 (Rno)
- srp-6 (Serpin domain-containing protein): marker via orthology, IEA based on Agt (Rno)
- snap-1 (Alpha-soluble NSF attachment protein;C2H2-type domain-containing protein): marker via orthology, IEA based on NAPA (Hsa)
- kcnl-1 (Calmodulin-binding domain-containing protein): implicated via orthology, IEA based on Kcnn4 (Rno)
- let-363 (Target of rapamycin homolog): implicated via orthology, IEA based on Mtor (Rno)
- pgp-8 (P-GlycoProtein related): implicated via orthology, IEA based on Abcb1b (Rno)
- drag-1 (Repulsive guidance molecule B homolog drag-1): marker via orthology, IEA based on Rgma (Rno)
- K03B8.6 (uncharacterized protein): marker via orthology, IEA based on MMP9 (Hsa)
- gln-2 (putative glutamine synthetase): implicated via orthology, IEA based on Glul (Mmu), Glul (Rno) | marker via orthology, IEA based on GLUL (Hsa)
- cal-5 (EF-hand domain-containing protein): marker via orthology, IEA based on Cabp1 (Rno)
- srp-2 (Serpin domain-containing protein): marker via orthology, IEA based on Agt (Rno)
- gln-1 (glutamine synthetase): implicated via orthology, IEA based on Glul (Mmu), Glul (Rno) | marker via orthology, IEA based on GLUL (Hsa)
- npr-7 (G-protein coupled receptors family 1 profile domain-containing protein): marker via orthology, IEA based on NPY1R (Hsa)
- C50F2.5 (Tyrosine-protein phosphatase domain-containing protein): marker via orthology, IEA based on Ptprz1 (Rno)
- pgp-7 (P-GlycoProtein related): implicated via orthology, IEA based on Abcb1b (Rno)
- srp-8 (Serpin domain-containing protein): marker via orthology, IEA based on Agt (Rno)
- src-2 (Tyrosine protein-kinase src-2): marker via orthology, IEA based on Fyn (Rno)
- dlg-1 (Disks large homolog 1): marker via orthology, IEA based on Dlg4 (Rno)
- hda-3 (Histone deacetylase): marker via orthology, IEA based on HDAC2 (Hsa)
- mec-14 (NADP-dependent oxidoreductase domain-containing protein): implicated via orthology, IEA based on KCNAB1 (Hsa)
- kcnl-4 (Calmodulin-binding domain-containing protein): implicated via orthology, IEA based on Kcnn4 (Rno)
- nsf-1 (Vesicle-fusing ATPase): marker via orthology, IEA based on Nsf (Rno)
- wrt-7 (Warthog protein 1): marker via orthology, IEA based on SHH (Hsa), Shh (Rno)
- pgp-3 (Multidrug resistance protein pgp-3): implicated via orthology, IEA based on Abcb1b (Rno)
- kcnl-3 (Small conductance calcium-activated potassium channel-like protein 3): implicated via orthology, IEA based on Kcnn4 (Rno)
- prkl-1 (LIM zinc-binding domain-containing protein): implicated via orthology, IEA based on Prickle1 (Rno)
- nmr-2 (Ionotropic glutamate receptor C-terminal domain-containing protein;PBPe domain-containing protein): marker via orthology, IEA based on GRIN2B (Hsa)
- pgp-4 (P-GlycoProtein related): implicated via orthology, IEA based on Abcb1b (Rno)
- gdh-1 (Glutamate dehydrogenase): marker via orthology, IEA based on Glud1 (Rno)
- pgp-5 (P-GlycoProtein related): implicated via orthology, IEA based on Abcb1b (Rno)
- dbn-1 (DreBriN 1/DreBriN-like (where Drebrin is from Developmentally REgulated BRaIN protein) family homolog): marker via orthology, IEA based on Dbn1 (Rno)
- add-1 (Adducin-related protein 1;Class II aldolase/adducin N-terminal domain-containing protein): marker via orthology, IEA based on Add1 (Rno)
- unc-47 (Vesicular GABA transporter): implicated via orthology, IEA based on Slc32a1 (Mmu)
- pgp-9 (P-GlycoProtein related): implicated via orthology, IEA based on Abcb1b (Rno)
- ftt-2 (14-3-3 domain-containing protein;14-3-3-like protein 2): marker via orthology, IEA based on YWHAQ (Hsa), YWHAZ (Hsa)
- srp-7 (Serpin domain-containing protein): marker via orthology, IEA based on Agt (Rno)
- pgp-6 (P-GlycoProtein related): implicated via orthology, IEA based on Abcb1b (Rno)
- pgp-1 (Multidrug resistance protein pgp-1): implicated via orthology, IEA based on Abcb1b (Rno)
- pgp-2 (ABC-type xenobiotic transporter): implicated via orthology, IEA based on Abcb1b (Rno)
- snf-11 (Transporter): marker via orthology, IEA based on SLC6A1 (Hsa), Slc6a1 (Rno)
- hog-1 (HintN domain-containing protein): marker via orthology, IEA based on Shh (Rno)
- wrt-6 (Warthog protein 6 N-product): marker via orthology, IEA based on SHH (Hsa)
- act-4 (Actin;Actin-4): marker via orthology, IEA based on Actb (Rno)
- wrt-8 (Warthog protein 8 N-product): marker via orthology, IEA based on SHH (Hsa)
- mgl-2 (G-protein coupled receptors family 3 profile domain-containing protein): marker via orthology, IEA based on Grm1 (Rno)
- wrt-4 (Warthog protein 4 N-product): marker via orthology, IEA based on SHH (Hsa), Shh (Rno)

Further genes annotated to more specific terms (7):
- Y18H1A.9 (Zinc carboxypeptidase A 1)
- ZC434.9 (ShKT domain-containing protein)
- Y59C2A.1 (Peptidase M14 domain-containing protein)
- suro-1 (Putative carboxypeptidase suro-1)
- T06A4.3 (Peptidase M14 domain-containing protein;ShKT domain-containing protein)
- T06A4.1 (Peptidase M14 domain-containing protein;Zinc carboxypeptidase A 1)
- W01A8.6 (Peptidase M14 domain-containing protein)

Disease: temporal lobe epilepsy
A focal epilepsy that is characterized by recurrent, unprovoked focal seizures that originate in the temporal lobe of the brain and last about one or two minutes.
Identifier: DOID:3328
Synonyms: childhood benign psychomotor epilepsy; familial temporal epilepsy; familial temporal lobe epilepsy; lateral temporal epilepsy; temporal lobe epilepsies; TLE
Parent terms: is a focal epilepsy
Child terms with annotated genes: familial temporal lobe epilepsy 3 (11); familial temporal lobe epilepsy 5 (7)
